L-lysine N6-acetyltransferase activity, acting on acetyl phosphate as donor
Danio rerio, Gene Ontology annotations

Catalysis of the reaction: acetyl phosphate + L-lysine = phosphate + N6-acetyl-L-lysine.

Identifier: GO:0004468
Synonyms: lysine acetyltransferase activity; lysine N-acetyltransferase activity, acting on acetyl phosphate as donor
Parent terms: is a L-amino-acid N-acetyltransferase activity
Aspect: molecular function
Evidence codes: ISS sequence or structural similarity

Genes annotated directly (1):
- atat1 (alpha tubulin acetyltransferase 1): enables, ISS
